Gene set: PMC4694793 F3
Species: Homo sapiens
Database: Enrichr library PFOCR Pathways 2023
Study: PMC4694793
Set type: genes read from a pathway figure of a published paper
Resource: https://pfocr.wikipathways.org/

Genes (9):
- EGFR (epidermal growth factor receptor)
- MET (MET proto-oncogene, receptor tyrosine kinase)
- BCL2 (BCL2 apoptosis regulator)
- BRAF (B-Raf proto-oncogene, serine/threonine kinase)
- SMO (smoothened, frizzled class receptor)
- HGF (hepatocyte growth factor)
- MST1 (macrophage stimulating 1)
- PTEN (phosphatase and tensin homolog)
- MTOR (mechanistic target of rapamycin kinase)
